Splat_417, allen brain
Homo sapiens, Human Reference Atlas ASCT+B tables

Located in: hypothalamus
Organ: allen brain
References: Siletti, Kimberly et al. 2022. "Transcriptomic diversity of cell types across the adult human brain." bioRxiv. https://doi.org/10.1101/2022.10.12.511898; https://doi.org/10.1101/2022.10.12.511898

Gene markers (3):
ISL1, DLK1, OTP
